microRNA set: ZIC2
Species: Homo sapiens
Database: miEAA, NPInter mature

microRNAs (151):
hsa-miR-3130-3p hsa-miR-335-3p hsa-miR-573 hsa-miR-181a-3p hsa-miR-1912-3p hsa-miR-4265 hsa-miR-3182 hsa-miR-3115 hsa-miR-548a-3p hsa-miR-499a-3p hsa-miR-3173-3p hsa-miR-30d-3p hsa-miR-1270 hsa-miR-28-3p hsa-miR-491-3p hsa-miR-518a-3p hsa-miR-873-5p hsa-miR-548p hsa-miR-944 hsa-miR-1248 hsa-miR-877-3p hsa-miR-377-3p hsa-miR-205-3p hsa-miR-765 hsa-miR-4270
hsa-miR-4262 hsa-miR-513c-5p hsa-miR-302b-3p hsa-miR-323a-3p hsa-miR-193b-3p hsa-miR-129-5p hsa-miR-500a-3p hsa-miR-297 hsa-miR-586 hsa-miR-30e-3p hsa-miR-30c-1-3p hsa-miR-7-1-3p hsa-miR-494-3p hsa-miR-543 hsa-miR-629-3p hsa-miR-508-3p hsa-miR-299-3p hsa-miR-582-3p hsa-miR-132-3p hsa-miR-622 hsa-miR-6835-3p hsa-miR-4327 hsa-miR-2113 hsa-miR-3154 hsa-miR-93-3p
hsa-miR-1236-3p hsa-miR-1289 hsa-miR-548u hsa-miR-7-2-3p hsa-miR-1279 hsa-miR-561-3p hsa-miR-500b-5p hsa-miR-138-2-3p hsa-miR-96-3p hsa-miR-610 hsa-miR-374b-3p hsa-miR-527 hsa-miR-181d-5p hsa-miR-145-3p hsa-miR-4296 hsa-miR-188-3p hsa-miR-607 hsa-miR-19b-1-5p hsa-miR-1323 hsa-miR-501-3p hsa-miR-888-3p hsa-miR-33b-3p hsa-miR-362-3p hsa-miR-181c-3p hsa-miR-125b-2-3p
hsa-miR-23a-3p hsa-miR-3133 hsa-miR-1908-5p hsa-miR-802 hsa-miR-448 hsa-miR-1537-3p hsa-miR-365a-3p hsa-miR-616-3p hsa-miR-1284 hsa-miR-182-3p hsa-miR-181b-5p hsa-miR-212-3p hsa-miR-3153 hsa-miR-129-2-3p hsa-miR-30a-3p hsa-miR-126-3p hsa-miR-330-3p hsa-miR-656-3p hsa-miR-34a-3p hsa-miR-4328 hsa-miR-548x-3p hsa-miR-23b-3p hsa-miR-675-3p hsa-miR-885-3p hsa-miR-4253
hsa-miR-3149 hsa-miR-4267 hsa-miR-373-3p hsa-miR-659-3p hsa-miR-3180-3p hsa-miR-33a-3p hsa-miR-584-5p hsa-miR-4261 hsa-miR-620 hsa-miR-19a-3p hsa-miR-605-5p hsa-miR-1321 hsa-miR-3177-3p hsa-miR-548d-3p hsa-miR-493-3p hsa-miR-513b-5p hsa-miR-450b-3p hsa-miR-3145-3p hsa-miR-1271-5p hsa-miR-744-3p hsa-miR-20a-3p hsa-miR-548f-3p hsa-miR-4311 hsa-miR-141-3p hsa-miR-3135a
hsa-miR-548c-3p hsa-miR-302d-3p hsa-miR-487a-3p hsa-miR-3202 hsa-miR-548o-3p hsa-miR-4322 hsa-miR-154-3p hsa-miR-130a-3p hsa-miR-570-3p hsa-miR-514b-3p hsa-miR-4329 hsa-miR-497-3p hsa-miR-148b-3p hsa-miR-663a hsa-miR-3163 hsa-miR-548e-3p hsa-miR-371a-3p hsa-miR-30b-3p hsa-miR-1237-3p hsa-miR-935 hsa-miR-146a-3p hsa-miR-485-3p hsa-miR-3196 hsa-miR-421 hsa-miR-2054
hsa-miR-564
